ABC-type glutathione S-conjugate transporter activity
Xenopus tropicalis, Gene Ontology annotations

Catalysis of the reaction: an S-substituted glutathione(in) + ATP + H2O = an S-substituted glutathione(out) + ADP + phosphate + H+.

Identifier: GO:0015431
Synonyms: ATP-dependent glutathione S-conjugate export pump; GS-X pump; MRP1/GS-X pump
Parent terms: is a ABC-type transporter activity; is a sulfur compound transmembrane transporter activity
Aspect: molecular function
Evidence codes: IEA electronic annotation

Genes annotated directly: enables, IEA (5):
- ralbp1 (ralA binding protein 1)
- abcc6 (ATP binding cassette subfamily C member 6)
- abcc4 (ATP binding cassette subfamily C member 4)
- abcc1 (ATP binding cassette subfamily C member 1)
- abcc10 (ATP binding cassette subfamily C member 10)
